Organism: Xenopus tropicalis
Source: Gene Ontology annotations
Aspect: molecular function
Evidence codes: IBA biological aspect of ancestor; IEA electronic annotation

Genes annotated directly (4):
- blmh (bleomycin hydrolase): enables, IEA; IBA
- xpnpep3: enables, IEA; IBA
- metap2: enables, IBA
- lta4h (leukotriene A4 hydrolase): enables, IBA

Genes annotated directly: enables, IEA (9):
dnpep erap1 lap3 lnpep npepps rnpep trhde xpnpep1 xpnpep2

Further genes annotated to more specific terms (10):
- rnpepl1
- enpep
- anpep
- npepl1
- actmap (actin maturation protease)
- metap1
- pepd (peptidase D)
- lvrn (laeverin)
- aopep
- metap1d

GO term: aminopeptidase activity
Catalysis of the hydrolysis of a single N-terminal amino acid residue from a polypeptide chain.
Identifier: GO:0004177
Parent terms: is a exopeptidase activity
Child terms with annotated genes: glutamyl aminopeptidase activity (1); initiator methionyl aminopeptidase activity (4); alanyl aminopeptidase activity (2); cysteine-type aminopeptidase activity (1); metalloaminopeptidase activity (20)
